Vagina (part 3 of 4)
Homo sapiens, Enrichr library Jensen TISSUES

Set type: genes or proteins expressed in a tissue or cell type
Resource: http://tissues.jensenlab.org/

Genes, continued:
MOGAT2, MOK, MON1B, MON2, MORC2, MORC3, MORC4, MORF4L1, MORF4L2, MORN3, MORN4, MORN5, MOS, MOSPD1, MOSPD2, MOSPD3, MPC1, MPDZ, MPEG1, MPG, MPHOSPH10, MPHOSPH6, MPHOSPH8, MPHOSPH9, MPI,
MPL, MPND, MPP7, MPRIP, MPST, MPV17L, MPZL1, MPZL2, MPZL3, MRAP, MRAP2, MRAS, MRC2, MRE11, MRGPRD, MRGPRE, MRI1, MRM1, MRM3, MRNIP, MROH1, MROH2A, MROH9, MRPL1, MRPL10,
MRPL11, MRPL13, MRPL14, MRPL15, MRPL16, MRPL17, MRPL18, MRPL19, MRPL2, MRPL20, MRPL21, MRPL23, MRPL24, MRPL28, MRPL3, MRPL32, MRPL35, MRPL36, MRPL37, MRPL38, MRPL39, MRPL4, MRPL40, MRPL41, MRPL42,
MRPL44, MRPL45, MRPL47, MRPL48, MRPL49, MRPL50, MRPL51, MRPL52, MRPL53, MRPL54, MRPL55, MRPL57, MRPL58, MRPL9, MRPS10, MRPS11, MRPS12, MRPS15, MRPS16, MRPS17, MRPS18A, MRPS18C, MRPS2, MRPS22, MRPS23,
MRPS24, MRPS25, MRPS26, MRPS28, MRPS31, MRPS33, MRPS34, MRPS35, MRPS5, MRPS6, MRPS7, MRPS9, MRRF, MRTFA, MRTFB, MRTO4, MS4A18, MS4A6A, MS4A7, MS4A8, MSANTD2, MSANTD3-TMEFF1, MSH4, MSH6, MSI1,
MSI2, MSL1, MSL3, MSMO1, MSMP, MSN, MSR1, MSRB1, MSRB2, MSRB3, MST1, MST1R, MSTN, MSX1, MT-ATP8, MT-CO1, MT-CO2, MT-CO3, MT-ND3, MT1A, MT1H, MT3, MTA2, MTA3, MTARC1,
MTARC2, MTBP, MTCH1, MTCL1, MTDH, MTERF4, MTF1, MTFMT, MTFR1L, MTFR2, MTG1, MTG2, MTHFD1, MTHFD1L, MTHFD2, MTIF3, MTMR1, MTMR10, MTMR11, MTMR12, MTMR2, MTMR3, MTMR4, MTMR8, MTNAP1,
MTO1, MTPAP, MTREX, MTRF1, MTRF1L, MTRFR, MTRR, MTUS2, MTX2, MUC1, MUC19, MUC21, MUL1, MUM1, MUS81, MUSTN1, MVB12A, MVB12B, MVD, MVK, MVP, MX1, MX2, MXD1, MXI1,
MXRA8, MYB, MYBBP1A, MYBL2, MYBPC2, MYC, MYCBP, MYCBPAP, MYD88, MYDGF, MYEF2, MYEOV, MYF5, MYG1, MYH10, MYH15, MYH9, MYL12A, MYL12B, MYL5, MYL9, MYLK, MYLK2, MYLK3, MYMK,
MYNN, MYO10, MYO18A, MYO1A, MYO1C, MYO1E, MYO1H, MYO3A, MYO3B, MYO5B, MYO5C, MYO6, MYO7A, MYO7B, MYO9A, MYO9B, MYOCD, MYOD1, MYOF, MYOG, MYOM2, MYOM3, MYOZ1, MYRF, MYRFL,
MYSM1, MZT2A, MZT2B, N4BP1, N4BP2, N4BP2L1, N4BP2L2, N4BP3, NAA10, NAA11, NAA15, NAA16, NAA25, NAA35, NAA38, NAA40, NAA60, NAA80, NAALADL2, NAB2, NABP2, NACC1, NACC2, NADK, NADK2,
NAE1, NAF1, NAGK, NAGPA, NAIP, NALCN, NAMPT, NAMPTP1, NANOS1, NANOS3, NANP, NAP1L1, NAP1L3, NAP1L4, NAP1L5, NAPA, NAPB, NAPEPLD, NAPG, NAPRT, NARS1, NARS2, NASP, NAT1, NAT10,
NAV1, NAV2, NAV3, NAXE, NBAS, NBEA, NBEAL2, NBL1, NBN, NBPF11, NBPF12, NBPF14, NBPF15, NBPF20, NBPF3, NBPF4, NBPF6, NCALD, NCAM2, NCAPD2, NCAPD3, NCAPG, NCAPG2, NCBP1, NCBP2,
NCBP3, NCK1, NCKAP1, NCKAP1L, NCKAP5L, NCOA1, NCOA3, NCOA5, NCOA6, NCOA7, NCOR1, NCOR2, NCR3LG1, NCS1, NCSTN, NDE1, NDFIP2, NDRG1, NDRG2, NDRG3, NDRG4, NDST1, NDUFA1, NDUFA12, NDUFA13,
NDUFA2, NDUFA3, NDUFA5, NDUFA6, NDUFA7, NDUFA8, NDUFA9, NDUFAB1, NDUFAF1, NDUFAF2, NDUFAF3, NDUFAF4, NDUFAF6, NDUFAF7, NDUFB1, NDUFB11, NDUFB2, NDUFB3, NDUFB4, NDUFB5, NDUFB6, NDUFB7, NDUFB8, NDUFB9, NDUFC2,
NDUFS2, NDUFS3, NDUFS4, NDUFS5, NDUFS6, NDUFV1, NDUFV2, NDUFV3, NEBL, NECAB2, NECAP2, NECTIN1, NECTIN2, NECTIN3, NECTIN4, NEDD1, NEDD4, NEDD8, NEDD9, NEIL1, NEK1, NEK10, NEK11, NEK3, NEK4,
NEK5, NEK6, NEK8, NELFA, NELFB, NEMF, NEMP1, NENF, NEO1, NES, NEU4, NEURL1B, NEURL2, NEURL4, NEUROD1, NEUROG2, NEUROG3, NF1, NF2, NFAM1, NFATC2, NFATC3, NFATC4, NFE2, NFE2L1,
NFE2L2, NFE2L3, NFIA, NFIB, NFIC, NFIL3, NFKB1, NFKB2, NFKBIA, NFKBIB, NFKBID, NFKBIE, NFKBIZ, NFRKB, NFS1, NFU1, NFYA, NFYB, NGB, NGDN, NGEF, NGFR, NGRN, NHEJ1, NHERF1,
NHERF4, NHLH1, NHLRC2, NHP2, NHSL1, NHSL3, NIBAN2, NID1, NIF3L1, NIFK, NIM1K, NIN, NINL, NIP7, NIPA1, NIPAL3, NIPBL, NIPSNAP2, NIPSNAP3A, NIPSNAP3B, NISCH, NIT2, NKAIN1, NKAIN2, NKAP,
NKAPD1, NKD2, NKPD1, NKTR, NKX2-8, NKX3-1, NKX3-2, NKX6-3, NLE1, NLK, NLN, NLRP1, NLRP10, NLRP11, NLRP12, NLRP13, NLRP2, NLRP3, NLRP4, NLRP5, NLRP7, NMB, NME1, NME3, NME6,
NME7, NME8, NMNAT1, NMNAT2, NMNAT3, NMRAL1, NMRK1, NMS, NMT1, NMT2, NMU, NMUR1, NMUR2, NNT, NOA1, NOAZFP, NOB1, NOBOX, NOC2L, NODAL, NOL11, NOL3, NOL6, NOL7, NOM1,
NOMO1, NOMO2, NOMO3, NONO, NOP10, NOP14, NOP16, NOP2, NOP53, NOP58, NOPCHAP1, NOSIP, NOSTRIN, NOTCH1, NOTCH2NLA, NOTCH3, NOTO, NOTUM, NOVA1, NOX1, NOX4, NOXA1, NPAP1, NPAS2, NPC1,
NPC2, NPDC1, NPEPL1, NPEPPS, NPFFR1, NPFFR2, NPHP1, NPIPA1, NPIPA3, NPIPB7, NPLOC4, NPM1, NPM3, NPR1, NPR3, NPRL2, NPRL3, NPS, NPTX2, NPVF, NPY1R, NPY2R, NPY4R, NPY5R, NQO1,
NR1D2, NR1H2, NR1H3, NR1H4, NR1I3, NR2C2, NR2C2AP, NR2F1, NR3C1, NR3C2, NR4A2, NR4A3, NR5A2, NRARP, NRAS, NRBF2, NRBP1, NRBP2, NRCAM, NRDE2, NREP, NRIP1, NRIP3, NRK, NRP1,
NRP2, NRROS, NRSN1, NRSN2, NRXN3, NSA2, NSD2, NSD3, NSDHL, NSF, NSFL1C, NSG1, NSL1, NSMAF, NSMCE1, NSMCE4A, NSMF, NSRP1, NSUN2, NSUN4, NSUN6, NSUN7, NT5C1A, NT5C2, NT5C3A,
NT5C3B, NT5DC2, NT5DC4, NT5E, NT5M, NTF3, NTF4, NTHL1, NTMT2, NTN3, NTN4, NTPCR, NTRK1, NTRK2, NUAK1, NUAK2, NUB1, NUBP1, NUBP2, NUBPL, NUCB1, NUCB2, NUCLEOLIN, NUDC, NUDCD2,
NUDCD3, NUDT1, NUDT12, NUDT13, NUDT14, NUDT15, NUDT16, NUDT17, NUDT18, NUDT2, NUDT22, NUDT4, NUDT6, NUDT7, NUDT8, NUDT9, NUFIP1, NUFIP2, NUMA1, NUMB, NUMBL, NUP107, NUP133, NUP153, NUP155,
NUP188, NUP210, NUP214, NUP35, NUP42, NUP43, NUP50, NUP54, NUP58, NUP62, NUP85, NUP88, NUP93, NUSAP1, NUTF2, NUTM1, NVL, NWD1, NWD2, NXF1, NXF3, NXF5, NXN, NXPE2, NXPE3,
NXPH1, NXT2, NYAP1, NYAP2, NYNRIN, OAS1, OAS2, OAS3, OASL, OAT, OAZ1, OAZ3, OBI1, OBP2A, OBSCN, OBSCN-AS1, OBSL1, OCEL1, OCIAD1, OCLN, OCRL, OCSTAMP, ODAD1, ODC1, ODF2L,
ODR4, OFCC1, OFD1, OGA, OGDH, OGFOD1, OGFOD2, OGFR, OGFRL1, OGG1, OGT, OIP5, OIT3, OLA1, OLAH, OLFM1, OLFML2A, OLFML3, OLIG2, OLIG3, OLR1, OMA1, OPA1, OPA3, OPHN1,
OPRK1, OPTC, OPTN, OR10Q1, OR10R2, OR10Z1, OR1Q1, OR1S1, OR1S2, OR2C3, OR2D3, OR2K2, OR2T11, OR2W3, OR4C15, OR4C3, OR4K15, OR4M1, OR4M2, OR4X2, OR51E1, OR51G1, OR51J1, OR51M1, OR51T1,
OR52D1, OR52E2, OR5A2, OR5L1, OR5L2, OR5T1, OR5T2, OR5T3, OR5V1, OR6B1, OR6B2, OR6B3, OR6K3, OR6P1, OR6T1, OR8D1, OR8K1, OR8U3, ORAI3, ORC1, ORC2, ORC3, ORC4, ORC5, ORC6,
ORM1, ORM2, OS9, OSBP, OSBP2, OSBPL11, OSBPL1A, OSBPL2, OSBPL5, OSBPL9, OSCP1, OSER1, OSGEPL1, OSGIN2, OSM, OSMR, OSR2, OSTF1, OSTM1, OSTN, OTOA, OTOF, OTOP1, OTOP2, OTOP3,
OTP, OTUB1, OTUB2, OTUD1, OTUD3, OTUD4, OTUD5, OTUD6A, OTUD6B, OTUD7A, OTUD7B, OTULIN, OVCH1, OVOL1, OXCT2, OXER1, OXLD1, OXR1, OXSM, OXSR1, OXTR, P2RX1, P2RX2, P2RX3, P2RX7,
P2RY1, P2RY10, P2RY11, P2RY12, P2RY14, P2RY2, P2RY6, P3H1, P3H2, P3H4, P4HA1, P4HA2, P4HA3, P4HB, P4HTM, PA2G4, PABIR1, PABIR3, PABPC1, PABPC3, PABPC4, PABPC5, PABPN1, PABPN1L, PACC1,
PACS1, PACSIN3, PADI3, PAF1, PAFAH1B1, PAFAH1B2, PAGE3, PAGR1, PAICS, PAIP2, PAK1, PAK1IP1, PAK4, PAK6, PALB2, PALD1, PALM3, PALMD, PAN3, PANK2, PANK4, PANX2, PAOX, PAPOLA, PAPOLB,
PAPOLG, PAPSS1, PAQR7, PARD3, PARD3B, PARD6A, PARK7, PARM1, PARN, PARP1, PARP11, PARP12, PARP14, PARP16, PARP2, PARP4, PARP8, PARPBP, PARS2, PARVA, PASK, PATL1, PATZ1, PAWR, PAX3,
PAX4, PAX9, PAXBP1, PAXIP1, PAXX, PBDC1, PBK, PBLD, PBRM1, PBX1, PBX3, PC, PCARE, PCBD2, PCBP1, PCBP2, PCBP3, PCCA, PCDH1, PCDH12, PCDH17, PCDH18, PCDH19, PCDH7, PCDH8,
PCDHAC2, PCDHB1, PCDHB10, PCDHB11, PCDHB12, PCDHB14, PCDHB15, PCDHB16, PCDHB4, PCDHB7, PCDHB8, PCDHGC4, PCGF3, PCGF5, PCIF1, PCK1, PCK2, PCLO, PCM1, PCMTD2, PCNA, PCNP, PCNX2, PCNX4, PCOLCE2,
PCP4, PCSK1, PCSK2, PCSK4, PCSK7, PCTP, PCYOX1, PCYOX1L, PCYT1A, PCYT2, PDAP1, PDCD1, PDCD10, PDCD11, PDCD1LG2, PDCD2, PDCD4, PDCD6, PDCL, PDCL2, PDCL3, PDE11A, PDE12, PDE1A, PDE1C,
PDE2A, PDE3B, PDE4D, PDE4DIP, PDE6D, PDE8B, PDGFA, PDGFB, PDGFC, PDHA1, PDHA2, PDHB, PDHX, PDIA3, PDIA4, PDIA5, PDIA6, PDK1, PDK4, PDLIM1, PDLIM5, PDP1, PDP2, PDPK1, PDPN,
PDPR, PDS5A, PDS5B, PDSS1, PDSS2, PDXDC1, PDXK, PDXP, PDZD11, PDZD2, PDZD8, PDZD9, PDZK1, PDZK1IP1, PDZRN3, PDZRN4, PEAK1, PEAK3, PEAR1, PECR, PEDS1, PEG3, PELI1, PELI2, PELI3,
PELO, PELP1, PEMT, PENK, PEPD, PER3, PERM1, PES1, PEX11A, PEX11B, PEX13, PEX14, PEX16, PEX19, PEX2, PEX26, PEX3, PEX39, PEX5, PEX6, PEX7, PFDN1, PFDN2, PFDN5, PFKFB3,
PFKM, PFKP, PFN1, PFN2, PGAM1, PGAM2, PGAM4, PGAP2, PGAP3, PGAP4, PGAP6, PGBD2, PGBD3, PGD, PGGHG, PGGT1B, PGK1, PGLS, PGLYRP2, PGLYRP4, PGM1, PGP, PGPEP1, PGPEP1L, PGR,
PGRMC2, PGS1, PHACTR1, PHACTR2, PHACTR3, PHACTR4, PHAF1, PHB1, PHB2, PHC1, PHC2, PHC3, PHEX, PHF10, PHF11, PHF12, PHF14, PHF2, PHF20, PHF20L1, PHF21A, PHF23, PHF3, PHF5A, PHF6,
PHF7, PHF8, PHGDH, PHIP, PHKA2, PHLDA1, PHLDA3, PHLDB1, PHLDB3, PHLPP2, PHOSPHO2, PHPT1, PHRF1, PHTF2, PHYH, PI16, PI3, PI4KB, PIAS1, PICALM, PIDD1, PIERCE1, PIF1, PIGA, PIGB,
PIGC, PIGH, PIGN, PIGQ, PIGU, PIH1D1, PIH1D2, PIK3C2A, PIK3C3, PIK3CA, PIK3CB, PIK3CD, PIK3R1, PIK3R3, PIK3R4, PILRB, PIMREG, PIN1, PIN4, PINK1, PIP4K2C, PIP4P1, PIP4P2, PIP5K1B, PIPOX,
PIR, PISD, PITHD1, PITPNA, PITPNB, PITPNC1, PITPNM2, PITRM1, PITX1, PITX3, PIWIL1, PIWIL3, PJA1, PJA2, PKD1, PKD1L1, PKD1L1-AS1, PKD2, PKD2L2, PKHD1L1, PKIB, PKIG, PKM, PKMYT1, PKN1,
PKN2, PKNOX2, PKP1, PKP3, PKP4, PLA1A, PLA2G10, PLA2G12A, PLA2G15, PLA2G1B, PLA2G2A, PLA2G3, PLA2G4A, PLA2G4C, PLA2G4D, PLA2G4E, PLA2G5, PLA2G6, PLA2R1, PLAAT1, PLAAT2, PLAAT3, PLAAT4, PLAAT5, PLAC9,
PLAT, PLBD2, PLCB1, PLCB2, PLCD1, PLCD3, PLCE1, PLCG1, PLCH1, PLCL1, PLCL2, PLCXD1, PLCXD2, PLD1, PLD2, PLD3, PLD4, PLD5, PLD6, PLEC, PLEKHA1, PLEKHA2, PLEKHA4, PLEKHA5, PLEKHA7,
PLEKHD1, PLEKHF2, PLEKHG1, PLEKHG2, PLEKHG4, PLEKHG5, PLEKHJ1, PLEKHM2, PLEKHM3, PLEKHN1, PLEKHO2, PLEKHS1, PLET1, PLG, PLGRKT, PLIN3, PLK1, PLK2, PLK3, PLK4, PLK5, PLOD2, PLOD3, PLP2, PLPBP,
PLPP3, PLPP4, PLRG1, PLS3, PLSCR5, PLTP, PLXDC1, PLXDC2, PLXNA1, PLXNB1, PLXNB2, PLXND1, PM20D2, PMCH, PML, PMM1, PMM2, PMPCA, PMPCB, PMS1, PMS2, PMVK, PNCK, PNISR, PNKD,
PNKP, PNLDC1, PNLIPRP3, PNMA3, PNMA6A, PNMA8A, PNMA8B, PNN, PNP, PNPLA4, PNPLA5, PNPLA6, PNPLA7, PNPO, PNPT1, PNRC2, POC1A, POC1B, POC5, PODN, PODNL1, PODXL2, POFUT1, POFUT2, POFUT3,
POFUT4, POGK, POGLUT3, POGZ, POLA1, POLA2, POLB, POLD1, POLD2, POLD3, POLE2, POLE3, POLG, POLH, POLI, POLQ, POLR1A, POLR1B, POLR1C, POLR1D, POLR1E, POLR1F, POLR1G, POLR2A, POLR2B,
POLR2C, POLR2D, POLR2F, POLR2G, POLR2H, POLR3A, POLR3B, POLR3C, POLR3E, POLR3F, POLR3G, POLR3GL, POLR3H, POLR3K, POLRMT, POM121, POM121C, POM121L12, POM121L2, POM121L7P, POMK, POMP, POMZP3, PON1, PON2,
POP4, POP5, POPDC3, POR, POTEE, POTEF, POTEI, POTEJ, POU1F1, POU2AF2, POU2F1, POU2F3, POU3F4, POU4F3, POU6F1, PP13004, PP2D1, PPA1, PPA2, PPARD, PPARG, PPAT, PPBP, PPCDC, PPCS,
PPDPF, PPDPFL, PPEF1, PPEF2, PPFIA1, PPFIA2, PPFIA3, PPFIBP1, PPFIBP2, PPHLN1, PPIA, PPIC, PPIE, PPIG, PPIH, PPIL2, PPIL4, PPIP5K2, PPL, PPM1B, PPM1D, PPM1E, PPM1F, PPM1G, PPM1H,
PPM1K, PPM1L, PPM1M, PPM1N, PPME1, PPOX, PPP1CA, PPP1CB, PPP1CC, PPP1R12A, PPP1R12C, PPP1R13B, PPP1R13L, PPP1R14A, PPP1R14B, PPP1R15A, PPP1R15B, PPP1R1B, PPP1R21, PPP1R26, PPP1R27, PPP1R35, PPP1R36, PPP1R37, PPP1R3B,
PPP1R3C, PPP1R3D, PPP1R42, PPP1R7, PPP1R8, PPP2CA, PPP2CB, PPP2R1B, PPP2R2A, PPP2R2B, PPP2R2C, PPP2R2D, PPP2R3A, PPP2R3C, PPP2R5B, PPP2R5C, PPP2R5D, PPP2R5E, PPP3CA, PPP3CB, PPP3CC, PPP3R2, PPP4C, PPP4R1, PPP4R1L,
PPP4R2, PPP4R3A, PPP4R3B, PPP5C, PPP6R1, PPP6R3, PPTC7, PPWD1, PQBP1, PRAF2, PRAG1, PRAME, PRAMEF12, PRAMEF7, PRAMEF8, PRC1, PRCC, PRDM1, PRDM10, PRDM11, PRDM14, PRDM15, PRDM4, PRDM5, PRDM6,
PRDM8, PRDX3, PRDX4, PRDX5, PRDX6, PREB, PRELID1, PRELID2, PRELID3B, PREP, PREX2, PRF1, PRICKLE2, PRICKLE3, PRICKLE4, PRIM1, PRIMA1, PRIMPOL, PRKAA1, PRKAB1, PRKAB2, PRKACA, PRKACB, PRKACG, PRKAG2,
PRKAR2A, PRKCA, PRKCB, PRKCD, PRKCH, PRKCI, PRKCSH, PRKCZ, PRKD1, PRKD2, PRKD3, PRKG1, PRKG2, PRKRIP1, PRKX, PRM1, PRMT1, PRMT2, PRMT3, PRMT5, PRMT6, PRMT7, PRMT8, PRNT, PROC,
PROCA1, PROCR, PRODH, PROKR1, PROKR2, PROM1, PROM2, PRORP, PROSER1, PROSER2, PROSER3, PROZ, PRP4K, PRPF18, PRPF19, PRPF31, PRPF38A, PRPF39, PRPF4, PRPF40A, PRPF40B, PRPF6, PRPF8, PRPS1, PRPSAP2,
PRR11, PRR12, PRR13, PRR14, PRR15, PRR16, PRR25, PRR29, PRR30, PRR7, PRR9, PRRC1, PRRC2A, PRRC2C, PRRG2, PRRG3, PRRT3, PRRT4, PRRX1, PRRX2, PRSS23, PRSS27, PRSS33, PRSS36, PRSS38,
PRSS48, PRSS50, PRSS53, PRSS54, PRSS55, PRSS57, PRTG, PRUNE1, PRUNE2, PRXL2B, PSAP, PSAPL1, PSAT1, PSD4, PSEN1, PSENEN, PSIP1, PSKH1, PSKH2, PSMA1, PSMA2, PSMA4, PSMA5, PSMA6, PSMA8,
PSMB1, PSMB11, PSMB2, PSMB3, PSMB6, PSMB7, PSMC1, PSMC2, PSMC3, PSMC4, PSMC5, PSMC6, PSMD1, PSMD10, PSMD13, PSMD14, PSMD2, PSMD3, PSMD4, PSMD5, PSMD6, PSMD7, PSMD8, PSMD9, PSME1,
PSME3, PSME3IP1, PSME4, PSMF1, PSMG1, PSMG2, PSMG3, PSPC1, PSPH, PSTK, PSTPIP2, PTAR1, PTBP1, PTCD2, PTCD3, PTCH1, PTCH2, PTCHD1, PTCHD4, PTDSS2, PTEN, PTER, PTF1A, PTGDS, PTGER4,
PTGES, PTGES2, PTGES3, PTGES3L-AARSD1, PTGFRN, PTGR1, PTGS1, PTH1R, PTK2, PTK2B, PTK6, PTK7, PTMA, PTMS, PTPA, PTPDC1, PTPN1, PTPN11, PTPN12, PTPN13, PTPN14, PTPN18, PTPN2, PTPN20, PTPN21,
PTPN22, PTPN23, PTPN3, PTPN4, PTPN9, PTPRA, PTPRD, PTPRE, PTPRF, PTPRH, PTPRK, PTPRN2, PTPRQ, PTPRR, PTPRT, PTPRU, PTPRZ1, PTRH1, PTRH2, PTRHD1, PTS, PTTG1, PTTG1IP, PUF60, PUM1,
PUM2, PUM3, PURB, PURG, PUS1, PUS10, PUS3, PUS7, PUS7L, PUSL1, PVRIG, PWP2, PXK, PXN, PXT1, PXYLP1, PYCARD, PYCR1, PYGB, PYGO1, PYGO2, PYM1, PYROXD1, PYROXD2, PYURF,
PZP, Q1AN28, Q5VXX5, Q5VZ43, Q5XPU7, Q6ZP70, Q6ZRK0, Q6ZRL6, Q86VG7, Q8NAS8, Q8NGM6, Q96NP5, Q9H3C3, Q9P1D0, Q9P1G6, Q9P1L5, QARS, QRICH1, QRSL1, QSER1, QSOX1, QSOX2, QTGAL, QTMAN, QTRT2,
R3HCC1, R3HCC1L, R3HDM2, R3HDM4, RAB10, RAB11FIP1, RAB11FIP3, RAB11FIP5, RAB12, RAB14, RAB15, RAB19, RAB1A, RAB1B, RAB21, RAB22A, RAB23, RAB25, RAB26, RAB28, RAB29, RAB2A, RAB2B, RAB30, RAB32,
RAB33B, RAB34, RAB35, RAB3D, RAB3GAP1, RAB3GAP2, RAB5A, RAB5B, RAB5C, RAB6A, RAB6B, RAB6C, RAB7A, RAB9B, RABAC1, RABEP1, RABEPK, RABGGTA, RABGGTB, RABIF, RABL2A, RABL3, RABL6, RAC1, RAC2,
RAC3, RACGAP1, RACK1, RAD1, RAD18, RAD21, RAD21L1, RAD23A, RAD23B, RAD50, RAD51, RAD51AP1, RAD51AP2, RAD51B, RAD54B, RAD54L, RAD9A, RADIL, RADX, RAE1, RAET1E, RAF1, RAG2, RAI14, RALBP1,
RALGAPA2, RALGAPB, RALGDS, RALGPS2, RALY, RAMAC, RANBP1, RANBP17, RANBP2, RANBP3, RANBP3L, RANBP6, RANBP9, RANGAP1, RANGRF, RAP1A, RAP1GAP2, RAP2A, RAPGEF3, RAPGEF4, RAPGEF5, RAPH1, RARG, RARRES1, RARS1,
RARS2, RASA3, RASAL1, RASAL2, RASAL3, RASD1, RASEF, RASGEF1A, RASGEF1B, RASGEF1C, RASGRF1, RASGRF2, RASL11A, RASSF1, RASSF2, RASSF3, RASSF4, RASSF5, RASSF6, RASSF8, RASSF9, RAVER1, RAVER2, RB1, RBBP4,
RBBP5, RBBP6, RBBP7, RBBP8, RBBP8NL, RBCK1, RBFA, RBFOX2, RBL1, RBL2, RBM10, RBM12, RBM12B, RBM15, RBM15B, RBM17, RBM18, RBM19, RBM22, RBM23, RBM25, RBM26, RBM27, RBM28, RBM3,
RBM33, RBM34, RBM38, RBM39, RBM42, RBM43, RBM46, RBM48, RBM4B, RBM5, RBM6, RBM7, RBM8A, RBMS2, RBMS3, RBMX2, RBMXL1, RBP5, RBP7, RBPMS, RBSN, RC3H1, RCAN1, RCAN2, RCBTB2,
RCC1, RCCD1, RCN3, RCOR1, RCOR2, RDH13, RDH14, RDM1, REC8, RECQL, RECQL5, REDIC1, REEP2, REEP4, REEP5, REEP6, RELA, RELB, RELCH, RELL1, REM1, REP15, REPIN1, REPS1, RER1,
RERGL, RESF1, RESP18, REST, RET, RETNLB, RETREG3, RETSAT, REV1, REX1BD, REXO1, REXO1L11P, REXO2, REXO4, RFC2, RFC3, RFC4, RFC5, RFESD, RFFL, RFK, RFNG, RFPL4A, RFTN2, RFX1,
RFX3, RFX5, RFX7, RFXANK, RGCC, RGL3, RGL4, RGMA, RGPD1, RGPD3, RGPD4, RGPD6, RGPD8, RGS10, RGS11, RGS14, RGS16, RGS17, RGS18, RGS19, RGS3, RGS4, RGS5, RGS6, RGS7,
RGS7BP, RGS9BP, RHAG, RHBDD1, RHBDD2, RHBDD3, RHBDL1, RHBDL2, RHBG, RHCG, RHEBL1, RHEX, RHOBTB1, RHOD, RHOJ, RHOT1, RHOT2, RHOU, RHOXF1, RHPN2, RIC1, RIC3, RIC8A, RIC8B, RICTOR,
RIF1, RIGI, RIIAD1, RILP, RILPL1, RIMBP2, RIMKLA, RIMOC1, RIMS1, RIMS2, RIMS4, RIN1, RIN2, RINL, RIOK1, RIOK2, RIOK3, RIOX2, RIPK1, RIPK3, RIPOR3, RIPPLY2, RIPPLY3, RIT1, RITA1,
RLIM, RLN3, RMDN2, RMDN3, RMI1, RMI2, RMND1, RMND5B, RNASE10, RNASE3, RNASE7, RNASE9, RNASEH2B, RNASEK, RNASEK-C17orf49, RNASEL, RNF10, RNF11, RNF111, RNF113A, RNF113B, RNF121, RNF122, RNF125, RNF126,
RNF128, RNF13, RNF130, RNF135, RNF138, RNF14, RNF141, RNF145, RNF146, RNF148, RNF149, RNF150, RNF151, RNF152, RNF157, RNF166, RNF167, RNF169, RNF17, RNF170, RNF175, RNF180, RNF181, RNF187, RNF19A,
RNF19B, RNF20, RNF207, RNF212B, RNF213, RNF214, RNF215, RNF220, RNF24, RNF25, RNF26, RNF31, RNF32, RNF32-DT, RNF38, RNF40, RNF43, RNF44, RNF5, RNF6, RNF8, RNFT2, RNH1, RNMT, RNPEP,
RNPEPL1, ROBO1, ROBO2, ROBO3, ROCK1, ROCK2, ROGDI, ROMO1, ROPN1, ROPN1L, ROR2, RORA, RORB, RP1-241P17, RP2, RP9, RPA1, RPA2, RPA3, RPAIN, RPAP1, RPAP2, RPAP3, RPE, RPF1,
RPF2, RPGR, RPGRIP1, RPIA, RPL10, RPL10A, RPL10L, RPL11, RPL12, RPL13, RPL13A, RPL14, RPL15, RPL17-C18orf32, RPL18, RPL18A, RPL19, RPL21, RPL23, RPL23A, RPL24, RPL26, RPL26L1, RPL27, RPL27A,
RPL28, RPL3, RPL30, RPL32, RPL34, RPL35, RPL36, RPL39L, RPL4, RPL41, RPL5, RPL7, RPL7A, RPL8, RPL9, RPLP2, RPN2, RPP25, RPP30, RPP40, RPRD1A, RPRML, RPS10, RPS11, RPS12,
RPS13, RPS14, RPS15, RPS15A, RPS16, RPS17, RPS19BP1, RPS20, RPS21, RPS23, RPS24, RPS25, RPS26, RPS27A, RPS28, RPS29, RPS3, RPS3A, RPS4X, RPS4Y1, RPS4Y2, RPS5, RPS6, RPS6KA1, RPS6KA2,
RPS6KA3, RPS6KA4, RPS6KA5, RPS6KA6, RPS6KB1, RPS6KB2, RPS6KL1, RPS7, RPS8, RPS9, RPSA, RPTN, RPTOR, RPUSD1, RPUSD2, RPUSD3, RPUSD4, RRAD, RRAGC, RRAS, RRAS2, RRBP1, RREB1, RRM1, RRM2,
RRM2B, RRN3, RRP15, RRP1B, RRP36, RRP8, RRP9, RRS1, RSBN1, RSBN1L, RSF1, RSKR, RSL1D1, RSL24D1, RSPH14, RSPH3, RSPO1, RSPO2, RSPO3, RSPRY1, RSRC1, RSRC2, RTBDN, RTCA, RTCB,
RTF1, RTKN, RTL10, RTL3, RTL4, RTL6, RTN1, RTN3, RTN4, RTN4IP1, RTN4R, RTN4RL2, RTP2, RTP3, RTP4, RTP5, RTRAF, RTTN, RUBCNL, RUFY1, RUFY2, RUFY3, RUFY4, RUNDC1, RUNDC3A,
RUNX1, RUNX2, RUSC1, RUSC2, RUVBL2, RWDD1, RWDD2A, RWDD4, RXFP1, RXRA, RXRB, RXRG, RYBP, RYK, RYR2, RYR3, S100A10, S100A11, S100A13, S100A14, S100A16, S100A2, S100A4, S100A6, S100A7,
S100A7A, S100A8, S100A9, S100B, S100PBP, S100Z, S1PR1, S1PR3, SAA4, SAAL1, SAC3D1, SACK1A, SACK1B, SACK1C, SACK1D, SACK1G, SACK1H, SACM1L, SAE1, SAFB, SAFB2, SALL1, SAMD1, SAMD10, SAMD11,
SAMD13, SAMD14, SAMD15, SAMD3, SAMD4A, SAMD7, SAMD9, SAMD9L, SAMHD1, SAMM50, SAMSN1, SAMTOR, SANBR, SAP18, SAP30BP, SAPCD2, SAR1A, SAR1B, SARDH, SARNP, SARS2, SART1, SART3, SASH1, SASS6,
SAT1, SATB2, SAXO2, SAXO5, SAXO6, SBDS, SBF2, SBNO1, SBNO2, SBSPON, SCAF1, SCAF11, SCAF4, SCAF8, SCAI, SCAMP2, SCAMP4, SCAND1, SCAND3, SCAPER, SCARA3, SCARB2, SCARF1, SCARF2, SCD,
SCD5, SCEL, SCFD1, SCFD2, SCG2, SCGB1D2, SCGB1D4, SCGB2A1, SCGB2A2, SCGB2B2, SCIN, SCLY, SCML2, SCN11A, SCN1A, SCN2B, SCN3A, SCN3B, SCN4B, SCN7A, SCNN1A, SCNN1B, SCNN1D, SCO1, SCO2,
SCP2, SCP2D1, SCPEP1, SCRG1, SCRIB, SCRN2, SCRN3, SCRT1, SCTR, SCUBE2, SCUBE3, SCYL2, SCYL3, SDAD1, SDC1, SDC2, SDC3, SDC4, SDCBP, SDCCAG8, SDE2, SDF2, SDF2L1, SDF4, SDHA,
SDHAF2, SDHAF3, SDHAF4, SDHB, SDHD, SDK1, SDR16C5, SDR39U1, SDR9C7, SEBOX, SEC13, SEC14L1, SEC16B, SEC23IP, SEC24A, SEC24B, SEC24C, SEC24D, SEC31A, SEC31B, SEC61A1, SEC61B, SEC61G, SEC62, SEC63,
SECISBP2, SECISBP2L, SECTM1, SEL1L, SEL1L3, SELENBP1, SELENOH, SELENOM, SELENON, SEMA3A, SEMA3E, SEMA3F, SEMA4B, SEMA4D, SEMA5B, SEMA6A, SEMA6B, SEMA7A, SEMG2, SENP1, SENP2, SENP3, SENP6, SENP7, SENP8,
SEPHS1, SEPTIN10, SEPTIN12, SEPTIN14, SEPTIN2, SEPTIN4, SEPTIN7, SEPTIN9, SERAC1, SERBP1, SERGEF, SERINC1, SERINC2, SERINC3, SERINC4, SERINC5, SERP1, SERP2, SERPINA1, SERPINA6, SERPINA7, SERPINB12, SERPINB13, SERPINB3, SERPINB4,
SERPINB5, SERPINB6, SERPINB7, SERPINB8, SERPINC1, SERPINF1, SERPINF2, SERPING1, SERPINH1, SERPINI1, SERTAD2, SERTAD4, SESN2, SESN3, SET, SETBP1, SETD1A, SETD2, SETD3, SETD4, SETD5, SETD6, SETD7, SETD9, SETDB2
